Set: mbl
Organism: Homo sapiens
Source: Harmonizome dataset GeneRIF Biological Term Annotations
Set type: biological term
Association: gene-biological term associations from literature-supported statements describing functions of genes
Measurement: association by literature curation

Genes (30):
- A2M (alpha-2-macroglobulin)
- APCS (amyloid P component, serum)
- C1QA (complement C1q A chain)
- C1QC (complement C1q C chain)
- CALR (calreticulin)
- CLEC7A (C-type lectin domain containing 7A)
- COLEC11 (collectin subfamily member 11)
- DEFA1 (defensin alpha 1)
- FCN2 (ficolin 2)
- FCN3 (ficolin 3)
- IL10 (interleukin 10)
- IL1B (interleukin 1 beta)
- IL1RN (interleukin 1 receptor antagonist)
- LMAN1 (lectin, mannose binding 1)
- LRP1 (LDL receptor related protein 1)
- LY96 (lymphocyte antigen 96)
- MASP1 (MBL associated serine protease 1)
- MASP2 (MBL associated serine protease 2)
- MBL1P (mannose binding lectin 1, pseudogene)
- MBL2 (mannose binding lectin 2)
- MBL3P (mannose-binding lectin family member 3, pseudogene)
- MIR155 (microRNA 155)
- PLAU (plasminogen activator, urokinase)
- PTGS1 (prostaglandin-endoperoxide synthase 1)
- PTGS2 (prostaglandin-endoperoxide synthase 2)
- PTX3 (pentraxin 3)
- SLC11A1 (solute carrier family 11 member 1)
- TLR2 (toll like receptor 2)
- TLR3 (toll like receptor 3)
- TLR4 (toll like receptor 4)
